iron-sulfur cluster chaperone activity
Macaca mulatta, Gene Ontology annotations

Binding to an iron-sulfur cluster and delivering it to an acceptor molecule.

Identifier: GO:0140132
Synonyms: iron-sulfur cluster carrier activity
Parent terms: is a metallochaperone activity
Aspect: molecular function
Evidence codes: IEA electronic annotation

Genes annotated directly (3):
- ISCU (iron-sulfur cluster assembly enzyme): enables, IEA
- GLRX5 (glutaredoxin 5): enables, IEA
- GLRX3 (glutaredoxin 3): enables, IEA
